ZBTB44 (zinc finger and BTB domain containing 44)
Homo sapiens, ChEA3 tissue library, brain

Content: genes co-expressed with the factor in samples of this tissue

Co-expressed genes (300):
PTPRD, CTTNBP2, PCDH9, PTPN4, ZEB2, PPP6C, BMPR2, MAP2, AMER2, RPL12P48, FUT9, ZNF483, AKAP11, UBR3, SLC8A1, ZYG11B, DNAJB14, PPP1R9A, ARHGAP5, TRIM2, KCNV1, PJA2, RB1CC1, CELF2, STXBP5,
ZNF154, TAOK1, AKT3, PSD3, CDKL5, LSAMP, ARHGEF12, ANK2, TSPYL1, VCPIP1, NF1, EPS15, NBEA, LRRC7, REPS2, CLASP2, PEG3, DGKI, GUCY1A2, BRAF, CSRNP3, VPS13C, FAM171B, TMOD2, BLTP1,
PPM1A, CTC-250P20.2, GABRA4, LRRTM2, SUB1, KLHL24, RABGAP1L, PURA, CACNB4, ATRX, FRRS1L, WDFY3, SYT16, DLG2, GRIN2B, NRXN1, RAPGEF2, DZIP3, NEGR1, PRKACB, LONRF2, ATP2B1, GRIA2, DMXL2, PHC3,
GPD2, CPEB4, OGT, NALCN, MYCBP2, MYO5A, CADM2, SECISBP2L, CHD9, CCSAP, ATP8A1, FAM169A, RIMS1, TAF1A, HERC1, ADGRB3, DDX6, MBNL2, CAMSAP2, ARAP2, JMY, ZNF638, GABRA2, SESN3, KPNA5,
RALGAPA1, CACNA2D1, NFAT5, LMBRD2, DST, BIRC6, GRM5, RUFY3, MATR3, MRTFB, CDC42BPA, SPTBN1, APC, RGPD6, ERBB4, ANKRD36BP2, MAPK10, UNC13C, ATXN1, LPGAT1, SCN2A, SLC7A14, PPP1R12A, SORL1, NAPG,
CDC42SE2, BIN2P2, EIF4E, SEPTIN7, SAMD12, SCN1A, RP11-47I22.4, ZDBF2, RORA, GABRG1, SMG1, TULP4, KCNE4, SLC24A2, CHL1, UHMK1, RGS7BP, ABCA5, TRIM23, SNX13, NTRK3, ARHGAP20, LNPEP, LRP1B, MYO9A,
SORBS1, KCNH5, ARFGEF3, RLIM, AJAP1, DLG1, HECTD1, MCTP1, MCF2L2, PDE4DIP, ANKRD28, FLRT2, BAG4, OXR1, STEAP2, RAP2A, SLC4A10, SPRED1, NCKAP1, SGIP1, SMARCA2, FTO, DOK6, SLC39A10, TTLL7,
RORB, DMXL1, KCTD16, EIF4A2, ZDHHC17, HIPK3, GPR155, TMEM182, ST8SIA3, RP11-749H20.3, PGAP1, PDP1, ATP10B, NR1D2, NAV3, CNTN1, TCF4, DPY19L2P2, MEF2C, FCRL5, SLC1A2, CYLD, HECW2, EPHA6, VPS13A,
SLC16A7, ZDHHC21, PLPPR4, LMO3, FAT3, CACNA1E, FEM1B, CYSLTR1, FRMPD4, PRKAR1A, ASB3, NEDD4, WDR17, ARHGEF9, IL1RAPL1, ATP6V1A, BLTP3B, ATP9A, OSBPL10, GLS, STXBP5L, PPP3CA, CALM1, EXOC6B, SLC44A1,
USP34, OGA, ADD3, ZFYVE16, SULT1B1, NECAB1, ARHGAP21, RP11-157L10.1, TLCD4, OPA1, MACF1, DNM3, KCNQ3, ATM, CLVS2, RP1-164F3.8, ABCC9, ZMYM2, RELCH, HAPSTR1, PRKCA, PEX5L, GABRB2, ERBIN, NEBL,
CCDC88A, VPS13D, JMJD1C, CHIC1, RANBP3L, KIF5C, PTPN11, LYST, PCMTD1, DOCK9, LANCL1, MAP3K5, ATP13A4, PREPL, FRY, ZNF148, GAD2, DGKE, FNIP1, GRIA3, CLIP4, CSMD3, RIF1, PPFIA2, TRHDE,
WDPCP, PLCB1, SLC2A13, RYR2, HACE1, SATB2, ZSCAN30, HTN1, FRYL, PTPRT, PTK2, ATRNL1, GDA, CPEB3, SYNE1, CPEB2, UBE2W, DOCK4, TNR, RGS7, HIVEP2, YPEL2, DGKB, RUNDC3B, KCNQ5
